Organism: Drosophila melanogaster
Source: Gene Ontology annotations
Aspect: biological process
Evidence codes: IBA biological aspect of ancestor; IC inferred by curator

Genes annotated directly (1):
- glob1 (globin 1): involved in, IC PMID:12048208; IBA

GO term: oxygen transport
The directed movement of oxygen (O2) into, out of or within a cell, or between cells, by means of some agent such as a transporter or pore.
Identifier: GO:0015671
Parent terms: is a gas transport
